familial adult myoclonic epilepsy 5
Danio rerio, Alliance of Genome Resources disease annotations

A familial adult myoclonic epilepsy characterized by onset of seizures in adolescence, followed by the development of cortical myoclonic tremor that has material basis in homozygous or compound heterozygous mutation in the CNTN2 gene on chromosome 1q32.1.

Identifier: DOID:0111691
Synonyms: early-onset epilepsy 5 with or without developmental delay; FAME5; familial cortical myoclonic tremor and epilepsy 5; familial cortical myoclonic tremor with epilepsy 5; FCMTE5
Parent terms: is a autosomal recessive disease; is a familial adult myoclonic epilepsy
Evidence codes: IEA electronic annotation

Associated genes (1):
- cntn2 (contactin 2): implicated via orthology, IEA based on CNTN2 (Hsa)
